Organism: Homo sapiens
Source: CellMarker 2.0
Tissue: Liver
Condition: normal

Marker genes (5):
- CD19 (CD19 molecule): experiment (PMID 33248023)
- CD27 (CD27 molecule): experiment (PMID 33248023)
- CD38 (CD38 molecule): experiment (PMID 33248023)
- IgD: experiment (PMID 33248023)
- MME (membrane metalloendopeptidase): reported as CD10; experiment (PMID 33248023)

Cell type: Plasmablast, Liver
Cell Ontology: CL:0000980
Papers: Liver Immune Profiling Reveals Pathogenesisand Therapeutics for Biliary Atresia. Cell 2020 (PMID 33248023)
